# fibulin

Organism: Homo sapiens
Source: Harmonizome dataset GeneRIF Biological Term Annotations
Set type: biological term
Association: gene-biological term associations from literature-supported statements describing functions of genes
Measurement: association by literature curation

Genes (7):
FBLN5, FBLN2, PIK3CA, HMCN1, ELN, FBLN7, TGFB1
